Compound: Fenoterol hydrobromide
Species: Homo sapiens
Database: DSigDB
Evidence: PubChem bioassay activity

Targets (6):
- ABCB1 (ATP binding cassette subfamily B member 1)
- ADRB2 (adrenoceptor beta 2): Potency 0.0411 uM; EC50_MICROM 0.11 uM; Potency 0.206 uM
- SLC5A7 (solute carrier family 5 member 7): IC50 0.000293969 uM
- PTGER2 (prostaglandin E receptor 2)
- DRD1 (dopamine receptor D1)
- RGS4 (regulator of G protein signaling 4)
